# histone methyltransferase activity (GO:0042054)

Organism: Mus musculus
Source: miEAA, GO Annotations indirect mature

microRNAs (45):
- mmu-miR-183-5p
- mmu-miR-19b-3p
- mmu-miR-466l-5p
- mmu-miR-15a-5p
- mmu-miR-465b-5p
- mmu-miR-124-3p
- mmu-miR-129-5p
- mmu-miR-541-5p
- mmu-miR-137-3p
- mmu-miR-465c-5p
- mmu-miR-466f
- mmu-miR-125b-5p
- mmu-miR-92a-3p
- mmu-miR-465a-5p
- mmu-miR-466l-3p
- mmu-miR-7b-5p
- mmu-miR-26a-5p
- mmu-miR-340-5p
- mmu-miR-24-3p
- mmu-miR-466k
- mmu-miR-301b-3p
- mmu-miR-297b-5p
- mmu-miR-208a-5p
- mmu-miR-466i-5p
- mmu-miR-181a-5p
- mmu-miR-590-3p
- mmu-miR-3471
- mmu-miR-675-3p
- mmu-miR-149-5p
- mmu-miR-466d-5p
- mmu-miR-323-3p
- mmu-miR-362-5p
- mmu-miR-297a-5p
- mmu-miR-34b-5p
- mmu-miR-758-3p
- mmu-miR-214-3p
- mmu-miR-200b-3p
- mmu-miR-185-5p
- mmu-miR-297c-5p
- mmu-miR-9-5p
- mmu-miR-425-5p
- mmu-miR-882
- mmu-miR-188-5p
- mmu-miR-30e-5p
- mmu-miR-3473a
